GO term: integrin alpha1-beta1 complex
Species: Mus musculus
Database: Gene Ontology annotations
Description: An integrin complex that comprises one alpha1 subunit and one beta1 subunit.
Identifier: GO:0034665
Synonyms: alpha1-beta1 integrin complex; VLA-1 complex
Parent terms: is a integrin complex
Aspect: cellular component
Evidence codes: IBA biological aspect of ancestor; IEA electronic annotation; ISO sequence orthology

Genes annotated directly (2):
- Itga1 (integrin alpha 1): part of, IBA; IEA; ISO
- Itgb1 (integrin beta 1 (fibronectin receptor beta)): part of, IEA; ISO
